# dolichyl-phosphate-mannose-protein mannosyltransferase complex

Organism: Homo sapiens
Source: Gene Ontology annotations
Aspect: cellular component
Evidence codes: IEA electronic annotation; IPI physical interaction

A complex that possesses dolichyl-phosphate-mannose-protein mannosyltransferase activity; usually includes members of the PMT1 and PMT2 protein subfamilies.

Genes annotated directly (2):
- POMT1 (protein O-mannosyltransferase 1): part of, IPI PMID:16698797; IEA
- POMT2 (protein O-mannosyltransferase 2): part of, IPI PMID:16698797; IEA

Identifier: GO:0031502
Synonyms: protein O-mannosyltransferase complex
Parent terms: is a mannosyltransferase complex; is a membrane protein complex; is a endoplasmic reticulum protein-containing complex; part of endoplasmic reticulum membrane
